Relations of Homo sapiens ANXA9 in MSigDB transcription factor motif sets, through Pathway Commons

ANXA9 has its expression controlled by EBF2; ESRRA; MAZ; SMAD3; SREBF1; TCF3.